Gene set: G56749GV
Species: Homo sapiens
Database: Enrichr library GlyGen Glycosylated Proteins 2022
Set type: proteins carrying a glycan
Resource: https://www.glygen.org/

Genes (11):
- AFP (alpha fetoprotein)
- TF (transferrin)
- VTN (vitronectin)
- ITGB1 (integrin subunit beta 1)
- ITGA5 (integrin subunit alpha 5)
- PAEP (progestagen associated endometrial protein)
- PLG (plasminogen)
- CP (ceruloplasmin)
- LTF (lactotransferrin)
- KLK3 (kallikrein related peptidase 3)
- SHBG (sex hormone binding globulin)
